# ifosfamide pharmacodynamics pathway

Organism: Rattus norvegicus
Source: Rat Genome Database Pathway Ontology annotations
Evidence codes: ISO sequence orthology

The pathway of ifosfamide-target interaction and of the biochemical or physiological responses to drug. Ifosfamide is administered as a prodrug and is widely used as an alkylating agent for the treatment of certain cancers. Genetic variations can cause differences in the response of the organism to the drug.

Genes annotated directly: ISO from SMPDB (6):
- Aldh1a1 (aldehyde dehydrogenase 1 family, member A1)
- Aldh3a1 (aldehyde dehydrogenase 3 family, member A1)
- Cyp2b3 (cytochrome P450, family 2, subfamily b, polypeptide 3)
- Cyp2c79 (cytochrome P450, family 2, subfamily c, polypeptide 79)
- Cyp3a2 (cytochrome P450, family 3, subfamily a, polypeptide 2)
- Cyp3a9 (cytochrome P450, family 3, subfamily a, polypeptide 9)

Identifier: PW:0000766
Parent terms: is a ifosfamide drug pathway
